# Entropion

Organism: Homo sapiens
Source: DisGeNET, all sources
Class: Disease or Syndrome

Score 0.1 to 0.3 (18):
- ATP6V1A (ATPase H+ transporting V1 subunit A)
- ATP6V1E1 (ATPase H+ transporting V1 subunit E1)
- DDB2 (damage specific DNA binding protein 2)
- ERCC2 (ERCC excision repair 2, TFIIH core complex helicase subunit)
- ERCC3 (ERCC excision repair 3, TFIIH core complex helicase subunit)
- ERCC4 (ERCC excision repair 4, endonuclease catalytic subunit)
- ERCC5 (ERCC excision repair 5, endonuclease)
- ERCC6 (ERCC excision repair 6, chromatin remodeling factor)
- HLA-B (major histocompatibility complex, class I, B)
- LMNA (lamin A/C)
- POLH (DNA polymerase eta)
- XPA (XPA, DNA damage recognition and repair factor)
- XPC (XPC complex subunit, DNA damage recognition and repair factor)
- TP63 (tumor protein p63)
- ZMPSTE24 (zinc metallopeptidase STE24)
- IKZF1 (IKAROS family zinc finger 1)
- POLR3A (RNA polymerase III subunit A)
- GMNN (geminin DNA replication inhibitor)

UMLS: C0014390
